500 genes up-regulated by SARS-CoV-2 in human Calu3 cells at 4h from GSE148729 mock totalRNA
Homo sapiens, Enrichr library COVID-19 Related Gene Sets 2021

Study: GSE148729
Set type: gene sets from coronavirus studies: infection signatures, host interactors and screen hits
Resource: https://maayanlab.cloud/covid19/

Genes (487):
ABCA3 ABCC10 ABL2 ACCS ADAM19 ADAMTS15 ADAMTSL4 ADAT1 ADGB ADGRF2P AGO2 AGO4 AHDC1 AHNAK2 AKAP12 AKAP13 AKIRIN2 ALG9 AMPD2 ANKHD1 ANKRD30BL ANKRD50 ANKRD61 ANKS1A AP5B1
ARHGAP23 ARHGEF12 ARHGEF18 ARHGEF5 ASB1 ASB18 ASB7 ASH1L ATF3 ATP11A ATP2A2 ATP6AP1 BCL2L2-PABPN1 BCORL1 BHLHE40 BICD2 BIVM-ERCC5 BLTP3A BRPF3 BSN BTBD7 C5AR2 CACNA1D CACNG8 CAMK4
CAPN15 CAPNS1 CAPRIN2 CARNS1 CBL CCNG2 CD274 CDHR5 CDKN1A CDON CDRT4 CEACAM19 CELF1 CELSR1 CELSR3 CEMIP CEP170 CERK CHD2 CHD3 CHRM5 CHST3 CLN8 CNOT6 COL7A1
COLEC12 CR1 CRAMP1 CRTC1 CSMD2 CSNK1D CTAGE4 CTCFL CTRL CUL9 DCAF1 DCAF4 DCUN1D2 DDHD2 DENND5A DHX34 DHX36 DIDO1 DIP2B DLC1 DNHD1 DNMBP DOCK5 DOCK7 DOHH
DSP DYNAP DYSF EGFR EGR1 EIF3CL ELK3 EP400 EPPK1 ERC1 ERRFI1 ETS1 ETS2 ETV6 EYA3 EYA4 FAAP100 FABP3 FAM47E-STBD1 FASN FBXL20 FBXO41 FBXW10B FERMT1 FEZF2
FGFR1 FILIP1 FLCN FLNB FLRT1 FOXK1 FOXO1 FRMD6 FUBP3 FUS FZD1 FZD8 GABPB2 GATA6 GBA2 GBF1 GDPGP1 GEMIN4 GFOD1 GIPC1 GJC1 GNA12 GOLGA3 GPR161 GPR75
GPRASP1 GSK3A GTF2H2C GTF2H4 H6PD HAS3 HECTD4 HELZ HEPHL1 HERC2 HIPK2 HIVEP1 HK2 HMGXB3 HNRNPA0 HPS6 HSFX1 HSPE1-MOB4 HSPG2 HUNK HUWE1 IFNB1 IFNE IFNL1 IFNL2
IGF1R IGFBP4 IL18BP IL1R1 INSL6 INSR INTS1 INTS5 IREB2 IRGQ ISL2 ITGA2 ITGA9 ITPR3 ITPRIPL2 JAG1 JOSD1 JRK JUN JUNB KCNC4 KCNH8 KCNJ11 KCTD1 KCTD13
KCTD19 KDM3B KHNYN KIAA0232 KIAA1217 KIAA1549 KLF4 KLF6 KLF7 KLHL18 KLHL21 KLHL36 KMT2A KMT2C KMT2D LAIR1 LAMA5 LARP1 LBX2 LENG8 LGALSL LIF LMLN LONRF2 LRCH1
LRRC37A3 LRRN4CL LTBP2 LY75-CD302 MAFK MAML1 MAP1B MAP3K10 MAP3K2 MAP3K9 MAP6D1 MAPK1 MARS2 MBLAC2 MCM3AP MDM2 MDN1 MED12L MED13L MEGF8 MGA MICAL2 MIDN MLXIP MORC2
MPRIP MTF1 MTHFR MTMR3 MTMR9 MTR MTRNR2L6 MTRNR2L8 MYADM MYO10 MYO15B MYO18A MYO1G MYSM1 NAIP NBEAL2 NBPF10 NBPF19 NCKAP5L NDST2 NES NEU3 NFAT5 NFIC NFKBIZ
NNAT NOTCH2 NPFFR1 NPIPA1 NPIPB11 NPIPB4 NPIPB5 NPR2 NRDE2 NRIP2 NSG1 NT5M NTN3 NUAK1 NUDT13 NUP210 ONECUT3 OSBP OTUD4 PADI1 PALLD PCLO PCNX2 PCNX3 PCYT1B
PDE3A PDGFB PDLIM4 PFKFB3 PHKA1 PHKG1 PIAS2 PILRB PINLYP PLEC PLK3 PLXNA1 POC1B-GALNT4 PODXL POLR2J2 POLR2J3 POLR3H POMK PPARGC1B PPM1L PPP4C PPTC7 PREP PRICKLE1 PRKAG2
PRR14L PTPN21 PTPRE QSER1 RAB43 RAI1 RAI14 RALGAPA2 RAPGEF6 RASAL2 RASGRF2 RBMS2 RCOR1 RDH16 RECQL5 RGL4 RIMBP3 RNF103-CHMP3 RNF166 RNF169 ROCK1 RORC RUBCN RUNX1 SACK1G
SACK1H SAG SBF2 SCAF1 SEC16A SEC24B SEMA7A SERHL2 SERPINA10 SERPINB8 SERTAD2 SESN2 SETD1B SETD5 SIAE SIGLEC8 SIK1 SKI SLC12A4 SLC22A14 SLC25A37 SLC60A2 SLC7A5 SLC9A1 SLFNL1
SMAD9 SMG1 SMURF1 SNTB1 SNX33 SOCS3 SOCS7 SPACA6 SPDYE1 SPDYE2B SPEN SPG7 SPRY1 SRRM2 SSH1 SSH2 ST20-MTHFS SULT1A4 SULT2A1 SUPT6H SUSD6 SYMPK SYT12 TANC2 TATDN2
TBC1D3K TBX18 TEP1 THBS1 TIAM2 TICAM1 TICAM2 TLDC2 TLL2 TMC7 TMEM150C TMEM184A TNFAIP3 TNS1 TNS4 TRIB1 TRIM11 TRIM56 TRIM66 TRIO TRRAP TSPAN14 TSSK3 TTLL4 TTN
TUFT1 UBE2O UBE2Q1 UBE3B UBR3 USF3 USP20 USP35 VSTM4 WDFY3 WDR27 WDR81 WNK1 WNK2 WNT2B WNT4 YJEFN3 ZBTB18 ZBTB24 ZBTB7A ZC3H10 ZC3H13 ZCCHC2 ZFHX3 ZFP64
ZFX ZHX3 ZKSCAN2 ZNF112 ZNF142 ZNF18 ZNF189 ZNF202 ZNF217 ZNF248 ZNF264 ZNF275 ZNF316 ZNF318 ZNF324 ZNF440 ZNF445 ZNF460 ZNF462 ZNF496 ZNF526 ZNF562 ZNF573 ZNF586 ZNF587
ZNF587B ZNF592 ZNF594 ZNF618 ZNF672 ZNF69 ZNF746 ZNF764 ZNF8 ZNF805 ZNF816-ZNF321P ZSWIM3
